Rhynchocypris oxycephala: curated Gene Ontology annotations
Source: UniProt-GOA
Evidence codes: ISS sequence or structural similarity

cytoskeleton (cellular component, GO:0005856)
- Q9IAI2 (Beta-actin): located in, ISS

dense body (cellular component, GO:0097433)
- Q9IAI2: located in, ISS

focal adhesion (cellular component, GO:0005925)
- Q9IAI2: located in, ISS

plasma membrane (cellular component, GO:0005886)
- Q9IAI2: located in, ISS
